Organism: Homo sapiens
Source: miEAA, GO Annotations indirect mature

microRNAs (14):
- hsa-miR-106b-5p
- hsa-miR-128-3p
- hsa-miR-155-5p
- hsa-miR-17-5p
- hsa-miR-197-3p
- hsa-miR-20a-5p
- hsa-miR-20b-5p
- hsa-miR-221-3p
- hsa-miR-26b-5p
- hsa-miR-33a-5p
- hsa-miR-519d-3p
- hsa-miR-615-3p
- hsa-miR-93-5p
- hsa-miR-98-5p

microRNA set: medium-chain fatty acid metabolic process (GO:0051791)
